Organism: Homo sapiens
Source: DisGeNET, all sources
Class: Pathologic Function

Score 0.1 to 0.3 (41):
- FAS (Fas cell surface death receptor)
- ARSB (arylsulfatase B)
- C4A (complement C4A (Chido/Rodgers blood group))
- CA2 (carbonic anhydrase 2)
- SCARB2 (scavenger receptor class B member 2)
- CLCN7 (Cl-/H+ antiporter 7)
- CCR1 (C-C motif chemokine receptor 1)
- COL2A1 (collagen type II alpha 1 chain)
- DKC1 (dyskerin pseudouridine synthase 1)
- EXT1 (exostosin glycosyltransferase 1)
- EXT2 (exostosin glycosyltransferase 2)
- GBA1 (glucosylceramidase beta 1)
- HBB (hemoglobin subunit beta)
- HLA-B (major histocompatibility complex, class I, B)
- HPGD (15-hydroxyprostaglandin dehydrogenase)
- IL10 (interleukin 10)
- IL12A (interleukin 12A)
- MEFV (MEFV innate immunity regulator, pyrin)
- PARN (poly(A)-specific ribonuclease)
- PTPN11 (protein tyrosine phosphatase non-receptor type 11)
- SLCO2A1 (solute carrier organic anion transporter family member 2A1)
- STAT4 (signal transducer and activator of transcription 4)
- TERC (telomerase RNA component)
- TERT (telomerase reverse transcriptase)
- TLR4 (toll like receptor 4)
- KLRC4 (killer cell lectin like receptor C4)
- ELP1 (elongator acetyltransferase complex subunit 1)
- USP8 (ubiquitin specific peptidase 8)
- TINF2 (TERF1 interacting nuclear factor 2)
- RTEL1 (regulator of telomere elongation helicase 1)
- ERAP1 (endoplasmic reticulum aminopeptidase 1)
- WRAP53 (WD repeat containing antisense to TP53)
- NOP10 (NOP10 ribonucleoprotein)
- NHP2 (NHP2 ribonucleoprotein)
- CDH23 (cadherin related 23)
- USB1 (U6 snRNA biogenesis phosphodiesterase 1)
- CTC1 (CST telomere replication complex component 1)
- IL23R (interleukin 23 receptor)
- SH3PXD2B (SH3 and PX domains 2B)
- UBAC2 (UBA domain containing 2)
- IL12A-AS1 (IL12A antisense RNA 1)

Disease: Avascular necrosis
UMLS: C3887513
